Relations of Homo sapiens NKIRAS2 in MSigDB transcription factor motif sets, through Pathway Commons

NKIRAS2 has its expression controlled by AR; CREB1; ELK1; GABPA; GABPB1; GABPB2; GTF2A1; GTF2A2; GTF3A; LEF1; MAFG; NFE2L1; PAX4; PPARA; SP1; SP3; STAT6; TLX2; TP53.